GO term: ribonucleoprotein complex binding
Species: Rattus norvegicus
Database: Gene Ontology annotations
Description: Binding to a complex of RNA and protein.
Identifier: GO:0043021
Synonyms: protein-RNA complex binding; ribonucleoprotein binding; RNP binding
Parent terms: is a protein-containing complex binding
Child terms with annotated genes: signal recognition particle binding (6); snoRNP binding (3); ribosome binding (116); snRNP binding (15); RISC complex binding (6); preribosome binding (9)
Aspect: molecular function
Evidence codes: IBA biological aspect of ancestor; IDA direct assay; IEA electronic annotation; IPI physical interaction; ISO sequence orthology; ISS sequence or structural similarity

Genes annotated directly (20):
- Apobec1 (apolipoprotein B mRNA editing enzyme catalytic subunit 1): enables, IPI with Hnrnpc PMID:9792439
- Csnk2a1 (casein kinase 2 alpha 1): enables, IDA PMID:10381337
- Csnk2b (casein kinase 2 beta): enables, IDA PMID:10381337
- Eif4a3 (eukaryotic translation initiation factor 4A3): enables, IDA PMID:17632064
- Hnrnpc (heterogeneous nuclear ribonucleoprotein C): enables, IPI with Apobec1 PMID:9792439
- Hnrnpk (heterogeneous nuclear ribonucleoprotein K): enables, IPI with RGD:1349848 PMID:15303970; IPI with RGD:731482 PMID:15303970; IPI with Rplp1 PMID:16518874; IPI with Rplp2 PMID:16518874; 1 more
- Hnrnpu (heterogeneous nuclear ribonucleoprotein U): enables, IPI with Top2b PMID:20554522; ISO
- LOC100360522 (ribosomal protein P1-like): enables, IPI with Hnrnpk PMID:16518874; IBA
- Ppp1ca (protein phosphatase 1 catalytic subunit alpha): enables, IPI with Stau1 PMID:12065664
- Pqbp1 (polyglutamine binding protein 1): enables, IBA; ISO
- Rnf135 (ring finger protein 135): enables, ISS; IBA; ISO
- Rpl35 (ribosomal protein L35): enables, IDA PMID:7045808
- Rpl35a (ribosomal protein L35A): enables, IDA PMID:6985899
- Rplp1 (ribosomal protein lateral stalk subunit P1): enables, IPI with Hnrnpk PMID:16518874; IBA
- Rplp1l1 (ribosomal protein lateral stalk subunit P1 like 1): enables, IPI with Hnrnpk PMID:16518874; IBA
- Rplp2 (ribosomal protein lateral stalk subunit P2): enables, IPI with Hnrnpk PMID:16518874
- Secisbp2 (SECIS binding protein 2): enables, IBA; ISO
- Secisbp2l (SECIS binding protein 2-like): enables, IBA
- Top2b (DNA topoisomerase II beta): enables, IPI with Hnrnpu PMID:20554522
- Uhmk1 (U2AF homology motif kinase 1): enables, IBA; ISO

Genes annotated directly: enables, IEA; ISO (17):
- Lonrf2 (LON peptidase N-terminal domain and ring finger 2)
- Itch (itchy E3 ubiquitin protein ligase)
- Prmt5 (protein arginine methyltransferase 5)
- Ifih1 (interferon induced with helicase C domain 1)
- Ppih (peptidylprolyl isomerase H)
- Prpf31 (pre-mRNA processing factor 31)
- Prmt7 (protein arginine methyltransferase 7)
- Ezh2 (enhancer of zeste 2 polycomb repressive complex 2 subunit)
- Ckap5 (cytoskeleton associated protein 5)
- Bop1 (BOP1 ribosomal biogenesis factor)
- Eefsec (eukaryotic elongation factor, selenocysteine-tRNA-specific)
- Phf6 (PHD finger protein 6)
- Ddx5 (DEAD-box helicase 5)
- Timm50 (translocase of inner mitochondrial membrane 50)
- Smg6 (SMG6 nonsense mediated mRNA decay factor)
- Gemin4 (gem (nuclear organelle) associated protein 4)
- Mdm2 (MDM2 proto-oncogene)

Genes annotated directly: enables, ISO (10):
Pitx2, Cbx5, Ybx3, Prpf6, Srp54a, Rhot1, Fxr1, Ybx2, Cd2bp2, Rnasel

Genes annotated directly: enables, IEA (4):
Linc00176 Pes1 Wdr12 Zfp593

Further genes annotated to more specific terms (150):
AABR07064719.2, Abcf1, AC118772.1, Afg2a, Afg2b, Ago2, Ang, Bag6, C1qbp, Ccdc47, Cinp, Cpeb1, Cpeb2, Cpeb3, Cpeb4, Cpsf6, Csde1, Dap, Dapl1, Ddx3x, Denr, Derl1, Derl2, Derl3, Dhx29,
Dhx33, Dhx9, Dnajc2, Eef2, Efl1, Eif1, Eif1a, Eif1b, Eif2a, Eif2s1, Eif3c, Eif3k, Eif5a, Eif5a2, Eif6, Eral1, Eri1, Fmr1, G3bp1, Gemin5, Gtpbp10, Gtpbp4, Gtpbp6, Guf1, Habp4,
Hspa5, Ifrd2, Ighmbp2, Impact, Larp1, Letm1, Letm2, Letmd1, Ltn1, Malsu1, Map3k20, Mcts1, Mettl17, Mief1, Mpv17l2, Mrm2, Mrrf, Mterf4, Mtg2, Mtif3, Mtor, Mtres1, Mtrfr, Naa10, Naa15,
Naa16, Ncln, Ndufab1, Nemf, Nmd3, Nme1, Nolc1, Nomo1, Nopchap1, Npm1, Nsun4, Nvl, Ola1, Oxa1l, Pelo, Prmt1, Ptcd3, Pttg1, Pym1, Rack1, Ran, Rbfa, Rbm3, Rictor, Rpn2,
Rps21, Rpsa, Sbds, Sec61a1, Sec61a2, Sec61b, Sec61g, Serbp1, Shfl, Slfn4, Snd1, Snrnp70, Snrpa, Snrpb, Snrpb2, Snrpc, Snrpd1, Snrpd2, Snrpd3, Snrpe, Snrpepl2, Snrpg, Snrpgl1, Snrpn, Spcs1,
Srp19, Srp68, Srp72, Srpra, Stau2, Strap, Taco1, Tma16, Tmco1, Tmem147, Tmem223, Ttc5, Uchl1, Ung, Unk, Uqcc5, Usp16, Xpo5, Ythdf1, Ythdf3, Zc3h12a, Zfp574, Zfp598, Zfp622, Zfp622l1
